Organism: Homo sapiens
Source: Harmonizome dataset GO Biological Process Annotations 2015
Set type: biological process

Genes (23):
DGAT2 ALDH1A1 AWAT2 RETSAT RDH10 DGAT1 RDH11 LRAT RPE65 DHRS3 RDH12 SDR16C5 BCO1 ADH7 TTR DHRS9 CYP1B1 ALDH1A2 ALDH1A3 ADH4 RDH5 RBP4 RDH8

Set: retinol metabolic process
The chemical reactions and pathways involving retinol, one of the three compounds that makes up vitamin A. (Gene Ontology, GO_0042572)
Link: http://amigo.geneontology.org/amigo/term/GO:0042572
